GOBP_REGULATION_OF_INTRACELLULAR_PROTEIN_TRANSPORT
Mus musculus, MSigDB 2026.2.Mm, GO biological process

regulation of intracellular protein transport

Exact source: GO:0033157

Members (162):
1700009N14Rik Adipoq Agtr2 Akap1 Akap5 Akt1 Aldh7a1 Angpt1 Anp32b Apod Arhgap44 Asph Atp13a2 B3gat3 Bag3 Bard1 Bmp4 Brca1 Cabp1 Camk1 Camk4 Cd36 Cdc42 Cdh1 Cdk1
Cdk5 Cdkn2a Cep131 Cep290 Chchd4 Chp1 Chp2 Chrm1 Commd1 Csprs Ctdspl2 Cwh43 Dctn1 Dmap1 Ect2 Efcab7 Ei24 Emd Ep300 Epm2a Ergic3 Fam170a Fam76b Fermt1 Flna
Frat1 Frat2 Gas6 Gbp4 Gli3 Gm49336 Gper1 Gripap1 Gsk3b Hcls1 Hdac3 Hm629797 Hnf4a Hsp90aa1 Hsp90ab1 Hyal2 Ice1 Ifi27 Ifng Il6 Ipo5 Jak2 Jup Kif20b Kif3a
Kif5b Lcp1 Lep Mapk1 Mapk14 Mavs Mdfic Mdm2 Mllt6 Ndel1 Nf1 Nfkbia Nolc1 Nup54 Nup62 Nutf2 Oaz1 Oaz2 Oaz3 Park7 Pcm1 Pcnt Pdcd10 Peg12 Pik3r1
Pik3r2 Pkia Pkig Plk3 Ppm1a Prkaca Prkcd Prkcq Prkd1 Prpf4b Prr5l Psen1 Ptgs2 Ptpn1 Ptpn11 Ptpn14 Ptpn22 Ptpn5 Rab23 Rab29 Ran Rangap1 Rapgef3 Rasl2-9 Rbm22
Ripor1 Rufy3 Septin8 Sfn Sh3tc2 Shh Sirt6 Sirt7 Smo Snx3 Sp100 Sumo1 Tardbp Tek Tenm1 Tgfb1 Tgs1 Tnfrsf1a Tpr Trim28 Txn1 Uaca Ubr5 Ufm1 Uhmk1
Vamp2 Wipf1 Xbp1 Xpo1 Xpo4 Ywhab Ywhae Zc3h12a Zdhhc2 Zfand1 Zic1 Zpr1
